Organism: Homo sapiens
Source: Harmonizome dataset COMPARTMENTS Curated Protein Localization Evidence Scores
Set type: cellular component
Association: protein-cellular component associations by integrating evidence from manual literature curation
Measurement: association by literature curation

Genes (7):
POP1, RPP40, RPP38, RPP30, POP7, POP5, POP4

Set: nucleolar ribonuclease p complex
A ribonuclease P complex located in the nucleolus of a eukaryotic cell, where it catalyzes the 5' endonucleolytic cleavage of precursor tRNAs to yield mature tRNAs. Eukaryotic nucleolar ribonuclease P complexes generally contain a single RNA molecule that is necessary but not sufficient for catalysis, and several protein molecules. (Gene Ontology, GO_0005655)
